store-operated calcium entry
Danio rerio, Gene Ontology annotations

A calcium ion entry mechanism in the plasma membrane activated by the depletion of calcium ion from the internal calcium ion store in the endoplasmic reticulum.

Identifier: GO:0002115
Synonyms: capacitative calcium entry; SOCE; store-operated calcium import
Parent terms: is a calcium ion transport
Aspect: biological process
Evidence codes: IBA biological aspect of ancestor; ISS sequence or structural similarity

Genes annotated directly (3):
- orai1b (ORAI calcium release-activated calcium modulator 1b): involved in, ISS; IBA
- orai2 (ORAI calcium release-activated calcium modulator 2): involved in, IBA
- stim1a (stromal interaction molecule 1a): involved in, IBA
